# JAK1 (Janus kinase 1)

Organism: Homo sapiens
Source: KEA3, ARCHS4.coexp library
Content: genes co-expressed with the kinase across public RNA-seq samples

Co-expressed genes (300):
ABHD17A, ABTB1, ACAP1, ACAP2, ACTR2, ADAM8, ADCY7, ADGRE3, ADGRE5, AHNAK, AKAP13, AKNA, ANKRD13A, ANXA11, ANXA6, AOAH, APBB1IP, APOL3, APOL6, ARAP1, ARHGAP25, ARHGAP30, ARHGAP4, ARHGAP45, ARHGAP9,
ARHGEF1, ARRB2, ARRDC2, ATM, ATP10A, ATP11B, B2M, BTN3A1, BTN3A3, CARD11, CARD8, CASP4, CASP8, CAST, CCDC69, CCDC88B, CCDC88C, CCND3, CD247, CD28, CD37, CD3E, CD53, CD6, CD7,
CDC42SE1, CDKN1B, CFLAR, CHST15, CORO1A, CPPED1, CR1, CSF2RB, CSK, CTSS, CXCR4, CYLD, CYTH1, CYTH4, CYTIP, DDX60L, DENND2D, DLST, DOCK10, DOCK11, DOCK2, DOCK8, DPYD, ECE1, EEF1D,
EEIG1, EFHD2, EHBP1L1, ELF1, ELF4, EMB, EML3, EPB41, ERAP1, ERN1, ESYT2, ETS1, EVI2B, EVL, FAM107B, FAM53B, FAM78A, FCMR, FGD3, FGL2, FGR, FLI1, FMNL1, FOSL2, FYB1,
GBP2, GIMAP1, GIMAP1-GIMAP5, GIMAP4, GIMAP6, GIMAP8, GMIP, GNAI2, GPSM3, GRK2, GRK6, GVINP1, HCLS1, HLA-A, HLA-B, HLA-E, ICAM3, IFI16, IGF2R, IKZF1, IL10RA, IL16, IL17RA, IL2RB, IL4R,
IL6R, IL7R, INPP5D, IQGAP1, IQGAP2, IRF1, IRF2, ISY1-RAB43, ITGA4, ITGAL, ITGB2, ITK, ITM2B, JADE2, JAML, KDM7A, KHNYN, KLF13, KLF2, LAPTM5, LCP1, LCP2, LIMD2, LITAF, LNPEP,
LRP10, LRRK2, LSP1, LY75, LYN, LYST, MAP3K1, MAP3K2, MAP3K3, MARF1, MBNL1, MCL1, MGAT4A, MLLT6, MNDA, MOB3A, MPEG1, MSN, MVP, MXD1, MYH9, MYO1F, MYO1G, MYO9B, NBEAL2,
NCF2, NCOA1, NIBAN1, NIN, NLRC3, NLRC5, NLRP1, NOTCH2, NR3C1, OGFRL1, P2RY8, PACS1, PARP12, PARP14, PARP8, PARVG, PBXIP1, PCNX1, PECAM1, PICALM, PIK3CD, PIK3CG, PIK3IP1, PIK3R5, PLCB2,
PLEKHA2, PLXNC1, PNRC1, PPM1M, PPP1R18, PREX1, PRF1, PRKCH, PSD4, PTPRC, PTPRCAP, PTPRJ, RABGAP1L, RAC2, RAPGEF1, RASA3, RASAL3, RASGRP2, RASSF2, RASSF3, RASSF5, RBL2, RCSD1, RESF1, RIN3,
RIPOR2, RNF149, RNF166, RNF213, RPS6KA1, S1PR4, S1PR5, SASH3, SBNO2, SEC14L1, SELL, SELPLG, SEMA4D, SEPTIN1, SIPA1, SIRPB1, SLC12A6, SLC6A6, SLFN5, SMAP2, SMCHD1, SMCR8, SNRK, SORL1, SP100,
SP110, SP140, SP140L, SPOCK2, SSH2, STARD5, STAT3, STAT5B, STAT6, STK10, STK4, SUN2, SYK, TAGAP, TAP1, TAP2, TBC1D10C, TBC1D2B, TCF7, TCP11L2, TGFB1, TGFBR2, TGOLN2, TLN1, TLR1,
TLR4, TLR6, TLR8, TMC6, TMC8, TMCO4, TMEM154, TNFRSF10C, TNFRSF1B, TNIP1, TRAF3IP3, TRANK1, TRBC1, TRIM22, TRIP12, TXNIP, UTRN, VASP, VNN2, WAS, WIPF1, WNT9B, XPO6, ZAP70, ZNF777
